heterochromatin formation
Homo sapiens, Gene Ontology annotations

An epigenetic gene silencing mechanism in which chromatin is compacted into heterochromatin, resulting in a chromatin conformation refractory to transcription. This process starts with heterochromatin nucleation, its spreading, and ends with heterochromatin boundary formation.

Identifier: GO:0031507
Synonyms: chromatin silencing; chromatin-mediated silencing; establishment of heterochromatin architecture; heterochromatin assembly
Parent terms: is a cellular component assembly; is a negative regulation of gene expression, epigenetic; is a heterochromatin organization
Child terms with annotated genes: dosage compensation by inactivation of X chromosome (19); regulatory ncRNA-mediated heterochromatin formation (28); heterochromatin boundary formation (2); facultative heterochromatin formation (13); constitutive heterochromatin formation (64)
Aspect: biological process
Evidence codes: IBA biological aspect of ancestor; IDA direct assay; IEA electronic annotation; IEP expression pattern; IGI genetic interaction; IMP mutant phenotype; ISS sequence or structural similarity; NAS non-traceable author statement

Genes annotated directly (69):
- SCMH1 (Scm polycomb group protein homolog 1): involved in, ISS
- SKP1 (S-phase kinase associated protein 1): involved in, NAS PMID:22325352
- RYBP (RING1 and YY1 binding protein): involved in, NAS PMID:22325352
- EED (embryonic ectoderm development): involved in, NAS PMID:29348366; NAS PMID:33514705; NAS PMID:35800061; IBA
- PHC3 (polyhomeotic homolog 3): involved in, NAS PMID:34680880
- MGA (MAX dimerization protein MGA): involved in, NAS PMID:22325352
- KDM2B (lysine demethylase 2B): involved in, NAS PMID:22325352
- RBBP7 (RB binding protein 7, chromatin remodeling factor): involved in, NAS PMID:29348366; NAS PMID:33514705; NAS PMID:35800061
- KMT2D (lysine methyltransferase 2D): involved in, ISS; IEA
- MAX (MYC associated transcriptional regulator X): involved in, NAS PMID:22325352
- CBX7 (chromobox 7): involved in, NAS PMID:34680880
- SIRT1 (sirtuin 1): involved in, IDA PMID:15469825
- BCORL1 (BCL6 corepressor like 1): involved in, NAS PMID:22325352
- RBBP4 (RB binding protein 4, chromatin remodeling factor): involved in, NAS PMID:29348366; NAS PMID:33514705; NAS PMID:35800061
- L3MBTL2 (L3MBTL histone methyl-lysine binding protein 2): involved in, NAS PMID:22325352
- CBX1 (chromobox 1): involved in, IDA PMID:41094145; IBA; IEA
- E2F6 (E2F transcription factor 6): involved in, NAS PMID:22325352
- HMGA2 (high mobility group AT-hook 2): involved in, IDA PMID:16901784
- CSNK2B (casein kinase 2 beta): involved in, NAS PMID:22325352
- SUV39H2 (SUV39H2 histone lysine methyltransferase): involved in, IDA PMID:41094145
- SIN3A (SIN3 transcription regulator family member A): involved in, IMP PMID:22783022
- UBR2 (ubiquitin protein ligase E3 component n-recognin 2): involved in, ISS; IEA
- CSNK2A2 (casein kinase 2 alpha 2): involved in, NAS PMID:22325352
- SPTY2D1 (SPT2 chromatin protein domain containing 1): involved in, IMP PMID:26109053
- HDAC1 (histone deacetylase 1): involved in, IBA; IEA
- PHF1 (PHD finger protein 1): involved in, NAS PMID:35800061
- EZH2 (enhancer of zeste 2 polycomb repressive complex 2 subunit): involved in, IDA PMID:26581166; NAS PMID:29348366; NAS PMID:35800061; IBA
- PHC1 (polyhomeotic homolog 1): involved in, NAS PMID:34680880
- PHC2 (polyhomeotic homolog 2): involved in, NAS PMID:34680880
- HDAC2 (histone deacetylase 2): involved in, IMP PMID:19372552; IBA; IEA
- MTF2 (metal response element binding transcription factor 2): involved in, NAS PMID:35800061
- CBX5 (chromobox 5): involved in, IDA PMID:19783980; IBA; IEA
- EPOP (elongin BC and polycomb repressive complex 2 associated protein): involved in, NAS PMID:35800061
- BAHD1 (bromo adjacent homology domain containing 1): involved in, IMP PMID:19666599; IBA
- BCOR (BCL6 corepressor): involved in, NAS PMID:22325352
- RNF2 (ring finger protein 2): involved in, NAS PMID:22325352; NAS PMID:34680880
- RING1 (ring finger protein 1): involved in, NAS PMID:22325352; NAS PMID:34680880
- TFDP1 (transcription factor Dp-1): involved in, NAS PMID:22325352
- PCGF6 (polycomb group ring finger 6): involved in, NAS PMID:22325352
- CBX8 (chromobox 8): involved in, NAS PMID:34680880
- G2E3 (G2/M-phase specific E3 ubiquitin protein ligase): involved in, IDA PMID:41094145
- CBX6 (chromobox 6): involved in, NAS PMID:34680880
- LCOR (ligand dependent nuclear receptor corepressor): involved in, NAS PMID:35800061
- CBX2 (chromobox 2): involved in, NAS PMID:34680880
- UHRF1 (ubiquitin like with PHD and ring finger domains 1): involved in, IDA PMID:17967883
- EZH1 (enhancer of zeste 1 polycomb repressive complex 2 subunit): involved in, NAS PMID:33514705; NAS PMID:35800061; IBA; ISS PMID:19026781
- TNP1 (transition protein 1): involved in, IEP PMID:11315969
- BMI1 (BMI1 proto-oncogene, polycomb ring finger): involved in, NAS PMID:22325352; NAS PMID:34680880
- JARID2 (jumonji and AT-rich interaction domain containing 2): involved in, NAS PMID:29348366; NAS PMID:33514705
- SUV39H1 (SUV39H1 histone lysine methyltransferase): involved in, IDA PMID:10949293; IDA PMID:41094145
- RB1 (RB transcriptional corepressor 1): involved in, IDA PMID:17540172
- HMGB1 (high mobility group box 1): involved in, IGI with H1-0 PMID:19158276
- SIRT2 (sirtuin 2): involved in, NAS PMID:12697818
- AUTS2 (activator of transcription and developmental regulator AUTS2): involved in, NAS PMID:22325352
- CBX3 (chromobox 3): involved in, IDA PMID:17540172; IBA; IEA
- AEBP2 (AE binding protein 2): involved in, NAS PMID:29348366; NAS PMID:33514705
- PCGF1 (polycomb group ring finger 1): involved in, NAS PMID:22325352
- SUZ12 (SUZ12 polycomb repressive complex 2 subunit): involved in, NAS PMID:29348366; NAS PMID:33514705; NAS PMID:35800061
- CBX4 (chromobox 4): involved in, NAS PMID:34680880
- H1-9P (H1.9 linker histone, pseudogene): involved in, IDA PMID:12920187
- SMARCA5 (SNF2 related chromatin remodeling ATPase 5): involved in, IBA; IEA
- PCGF3 (polycomb group ring finger 3): involved in, NAS PMID:22325352
- L3MBTL1 (L3MBTL histone methyl-lysine binding protein 1): involved in, IDA PMID:17540172
- YAF2 (YY1 associated factor 2): involved in, NAS PMID:22325352
- PHF19 (PHD finger protein 19): involved in, NAS PMID:35800061
- PCGF5 (polycomb group ring finger 5): involved in, NAS PMID:22325352
- H1-0 (H1.0 linker histone): involved in, IGI with HMGB1 (has input TNF) PMID:19158276
- PCGF2 (polycomb group ring finger 2): involved in, NAS PMID:22325352; NAS PMID:34680880
- CSNK2A1 (casein kinase 2 alpha 1): involved in, NAS PMID:22325352

Genes annotated directly: involved in, IBA (35):
HDAC8, H2AP, SMARCA1, SMARCAD1, KMT5A, RSF1, H2AJ, H2AB1, H2AC11, H2AX, H2AC7, H2AC20, H2AZ2, H2AC14, H2AB2, SMARCA2, BAZ2B, H2AL3, MACROH2A2, BAP1, H2AC25, BAZ2A, H2AC4, LMNB1, H2AC6,
H2AC21, LMNB2, H2AL1Q, H2AZ1, H2AC1, SMARCA4, H2AC18, H2AC12, MACROH2A1, LMNA

Genes annotated directly: involved in, IEA (54):
- CDKN2B-AS1 (CDKN2B and CDKN2A antisense cis and trans regulatory RNA 1)
- DOT1L (DOT1 like histone lysine methyltransferase)
- Homo sapiens (human) HSALNT0147408
- Homo sapiens (human) HSALNT0147409
- Homo sapiens (human) HSALNT0147410
- Homo sapiens (human) HSALNT0147411
- Homo sapiens (human) HSALNT0147412
- Homo sapiens (human) HSALNT0351369
- Homo sapiens (human) LHRI_LNC1482.35
- Homo sapiens (human) non-coding RNA
- Homo sapiens (human) non-protein coding CDKN2B-AS1:10
- Homo sapiens (human) non-protein coding CDKN2B-AS1:11
- Homo sapiens (human) non-protein coding CDKN2B-AS1:12
- Homo sapiens (human) non-protein coding CDKN2B-AS1:13
- Homo sapiens (human) non-protein coding CDKN2B-AS1:14
- Homo sapiens (human) non-protein coding CDKN2B-AS1:15
- Homo sapiens (human) non-protein coding CDKN2B-AS1:16
- Homo sapiens (human) non-protein coding CDKN2B-AS1:17
- Homo sapiens (human) non-protein coding CDKN2B-AS1:18
- Homo sapiens (human) non-protein coding CDKN2B-AS1:19
- Homo sapiens (human) non-protein coding CDKN2B-AS1:27
- Homo sapiens (human) non-protein coding CDKN2B-AS1:3
- Homo sapiens (human) non-protein coding CDKN2B-AS1:4
- Homo sapiens (human) non-protein coding CDKN2B-AS1:43
- Homo sapiens (human) non-protein coding CDKN2B-AS1:44
- Homo sapiens (human) non-protein coding CDKN2B-AS1:45
- Homo sapiens (human) non-protein coding CDKN2B-AS1:46
- Homo sapiens (human) non-protein coding CDKN2B-AS1:47
- Homo sapiens (human) non-protein coding CDKN2B-AS1:48
- Homo sapiens (human) non-protein coding CDKN2B-AS1:5
- Homo sapiens (human) non-protein coding CDKN2B-AS1:50
- Homo sapiens (human) non-protein coding CDKN2B-AS1:51
- Homo sapiens (human) non-protein coding CDKN2B-AS1:52
- Homo sapiens (human) non-protein coding CDKN2B-AS1:53
- Homo sapiens (human) non-protein coding CDKN2B-AS1:54
- Homo sapiens (human) non-protein coding CDKN2B-AS1:55
- Homo sapiens (human) non-protein coding CDKN2B-AS1:56
- Homo sapiens (human) non-protein coding CDKN2B-AS1:57
- Homo sapiens (human) non-protein coding CDKN2B-AS1:59
- Homo sapiens (human) non-protein coding CDKN2B-AS1:60
- Homo sapiens (human) non-protein coding CDKN2B-AS1:61
- Homo sapiens (human) non-protein coding CDKN2B-AS1:62
- Homo sapiens (human) non-protein coding CDKN2B-AS1:67
- Homo sapiens (human) non-protein coding CDKN2B-AS1:68
- Homo sapiens (human) non-protein coding CDKN2B-AS1:69
- Homo sapiens (human) non-protein coding CDKN2B-AS1:70
- Homo sapiens (human) non-protein coding CDKN2B-AS1:71
- Homo sapiens (human) non-protein coding CDKN2B-AS1:72
- Homo sapiens (human) non-protein coding CDKN2B-AS1:73
- Homo sapiens (human) non-protein coding CDKN2B-AS1:74
- Homo sapiens (human) non-protein coding CDKN2B-AS1:8
- Homo sapiens (human) non-protein coding CDKN2B-AS1:9
- HOTAIR (HOX transcript antisense RNA)
- KCNQ1OT1 (KCNQ1 opposite strand/antisense transcript 1)

Complexes and other annotated entities (169):
- CDKN2B antisense RNA 1, transcript variant 6 (CDKN2B-AS1): involved in, IEA
- Polycomb repressive complex 1, RING2-PCGF2-CBX8-PHC3 variant: involved in, NAS PMID:34680880
- Polycomb repressive complex 2.1, EZH1-RBBP4-PCL1-EPOP variant: involved in, NAS PMID:35800061
- Polycomb repressive complex 2.2, EZH2-RBBP4 variant: involved in, NAS PMID:29348366
- CDKN2B antisense RNA 1, transcript variant 7 (CDKN2B-AS1): involved in, IEA
- Non-canonical polycomb repressive complex 1.3, RING1-RYBP-CKIIA2 variant: involved in, NAS PMID:22325352
- Polycomb repressive complex 1, RING2-PCGF4-CBX4-PHC3 variant: involved in, NAS PMID:34680880
- Non-canonical polycomb repressive complex 1.1, RING1-PCGF1-YAF2 variant: involved in, NAS PMID:22325352
- Non-canonical polycomb repressive complex 1.3, RING1-YAF2-CKIIA2 variant: involved in, NAS PMID:22325352
- HSALNT0361050: involved in, IEA
- HSALNT0361049: involved in, IEA
- Polycomb repressive complex 1, RING1-PCGF2-CBX6-PHC2 variant: involved in, NAS PMID:34680880
- Polycomb repressive complex 2.1, EZH2-RBBP4-PCL3-EPOP variant: involved in, NAS PMID:35800061
- Polycomb repressive complex 1, RING2-PCGF4-CBX7-PHC3 variant: involved in, NAS PMID:34680880
- CDKN2B antisense RNA 1, transcript variant 5 (CDKN2B-AS1): involved in, IEA
- Polycomb repressive complex 1, RING2-PCGF4-CBX6-PHC2 variant: involved in, NAS PMID:34680880
- Polycomb repressive complex 2.1, EZH2-RBBP7-PCL2-EPOP variant: involved in, NAS PMID:35800061
- ATOH7: involved in, IEA
- Non-canonical polycomb repressive complex 1.2, RING1-YAF2 variant: involved in, NAS PMID:22325352
- Polycomb repressive complex 1, RING1-PCGF4-CBX4-PHC3 variant: involved in, NAS PMID:34680880
- HOX transcript antisense RNA variant G1.1: involved in, IEA
- Polycomb repressive complex 1, RING1-PCGF4-CBX6-PHC1 variant: involved in, NAS PMID:34680880
- sRNA (ENSG00000274055.1): involved in, IEA
- Non-canonical polycomb repressive complex 1.4, RNF2-YAF2 variant: involved in, NAS PMID:22325352
- Non-canonical polycomb repressive complex 1.4, RING1-YAF2 variant: involved in, NAS PMID:22325352
- HSALNT0147405: involved in, IEA
- Polycomb repressive complex 1, RING2-PCGF2-CBX7-PHC1 variant: involved in, NAS PMID:34680880
- Polycomb repressive complex 1, RING1-PCGF2-CBX6-PHC1 variant: involved in, NAS PMID:34680880
- Polycomb repressive complex 2.1,EZH2-RBBP7-PCL3-PALI1 variant: involved in, NAS PMID:35800061
- Polycomb repressive complex 2.1,EZH2-RBBP7-PCL2-PALI1 variant: involved in, NAS PMID:35800061
- Non-canonical polycomb repressive complex 1.5, RING1-YAF2-CKIIA2 variant: involved in, NAS PMID:22325352
- Polycomb repressive complex 2.1, EZH2-RBBP4-PCL1-PALI1 variant: involved in, NAS PMID:35800061
- Polycomb repressive complex 1, RING1-PCGF4-CBX2-PHC2 variant: involved in, NAS PMID:34680880
- Polycomb repressive complex 1, RING1-PCGF4-CBX6-PHC3 variant: involved in, NAS PMID:34680880
- Polycomb repressive complex 1, RING1-PCGF2-CBX2-PHC3 variant: involved in, NAS PMID:34680880
- Non-canonical polycomb repressive complex 1.3, RING1-RYBP-CKIIA1 variant: involved in, NAS PMID:22325352
- Polycomb repressive complex 1, RING2-PCGF4-CBX7-PHC1 variant: involved in, NAS PMID:34680880
- Non-canonical polycomb repressive complex 1.4, RNF2-RYBP variant: involved in, NAS PMID:22325352
- CDKN2B antisense RNA 1, transcript variant 3 (CDKN2B-AS1): involved in, IEA
- Polycomb repressive complex 1, RING2-PCGF2-CBX2-PHC3 variant: involved in, NAS PMID:34680880
- Polycomb repressive complex 1, RING1-PCGF2-CBX8-PHC2 variant: involved in, NAS PMID:34680880
- Polycomb repressive complex 1, RING1-PCGF4-CBX2-PHC3 variant: involved in, NAS PMID:34680880
- Polycomb repressive complex 1, RING1-PCGF2-CBX4-PHC3 variant: involved in, NAS PMID:34680880
- Polycomb repressive complex 1, RING2-PCGF2-CBX4-PHC1 variant: involved in, NAS PMID:34680880
- Polycomb repressive complex 1, RING2-PCGF4-CBX8-PHC3 variant: involved in, NAS PMID:34680880
- sRNA (ENSG00000277994.1): involved in, IEA
- Polycomb repressive complex 1, RING1-PCGF2-CBX7-PHC1 variant: involved in, NAS PMID:34680880
- Non-canonical polycomb repressive complex 1.1, RING2-PCGF1-YAF2 variant: involved in, NAS PMID:22325352
- Non-canonical polycomb repressive complex 1.6, RING2-RYBP variant: involved in, NAS PMID:22325352
- Polycomb repressive complex 2.1, EZH2-RBBP4-PCL2-EPOP variant: involved in, NAS PMID:35800061
- HOX transcript antisense RNA, transcript variant 17 (HOTAIR): involved in, IEA
- sRNA (ENSG00000275589.1): involved in, IEA
- Polycomb repressive complex 2.1, EZH2-RBBP4-PCL2-PALI1 variant: involved in, NAS PMID:35800061
- HOX transcript antisense RNA, transcript variant 15 (HOTAIR): involved in, IEA
- Polycomb repressive complex 1, RING2-PCGF4-CBX2-PHC1 variant: involved in, NAS PMID:34680880
- Polycomb repressive complex 1, RING2-PCGF4-CBX6-PHC3 variant: involved in, NAS PMID:34680880
- Non-canonical polycomb repressive complex 1.4, RING1-RYBP variant: involved in, NAS PMID:22325352
- Polycomb repressive complex 1, RING1-PCGF2-CBX2-PHC2 variant: involved in, NAS PMID:34680880
- Polycomb repressive complex 2.1, EZH2-RBBP7-PCL1-EPOP variant: involved in, NAS PMID:35800061
- Non-canonical polycomb repressive complex 1.5, RING1-YAF2-CKIIA1 variant: involved in, NAS PMID:22325352
- Non-canonical polycomb repressive complex 1.3, RING2-RYBP-CKIIA1 variant: involved in, NAS PMID:22325352
- Polycomb repressive complex 1, RING2-PCGF4-CBX2-PHC2 variant: involved in, NAS PMID:34680880
- HSALNT0368394: involved in, IEA
- L3MBTL1 complex: involved in, IDA PMID:17540172
- Polycomb repressive complex 1, RING1-PCGF2-CBX4-PHC1 variant: involved in, NAS PMID:34680880
- Polycomb repressive complex 1, RING2-PCGF4-CBX6-PHC1 variant: involved in, NAS PMID:34680880
- novel transcript: involved in, IEA
- Polycomb repressive complex 2.1, EZH1-RBBP7-PCL2-PALI1 variant: involved in, NAS PMID:35800061
- Non-canonical polycomb repressive complex 1.5, RING2-RYBP-CKIIA1-A2 variant: involved in, NAS PMID:22325352
- sRNA (ENSG00000275666.1): involved in, IEA
- Polycomb repressive complex 1, RING2-PCGF4-CBX4-PHC2 variant: involved in, NAS PMID:34680880
- non-coding RNA: involved in, IEA
- Polycomb repressive complex 1, RING1-PCGF4-CBX8-PHC1 variant: involved in, NAS PMID:34680880
- Polycomb repressive complex 1, RING1-PCGF2-CBX2-PHC1 variant: involved in, NAS PMID:34680880
- Polycomb repressive complex 1, RING1-PCGF2-CBX8-PHC3 variant: involved in, NAS PMID:34680880
- Polycomb repressive complex 1, RING1-PCGF4-CBX7-PHC3 variant: involved in, NAS PMID:34680880
- Polycomb repressive complex 2.2, EZH1-RBBP4 variant: involved in, NAS PMID:33514705
- Polycomb repressive complex 1, RING1-PCGF2-CBX4-PHC2 variant: involved in, NAS PMID:34680880
- Polycomb repressive complex 2.2, EZH2-RBBP7 variant: involved in, NAS PMID:29348366
- Polycomb repressive complex 1, RING1-PCGF4-CBX8-PHC3 variant: involved in, NAS PMID:34680880
- Polycomb repressive complex 2.1, EZH1-RBBP7-PCL2-EPOP variant: involved in, NAS PMID:35800061
- Non-canonical polycomb repressive complex 1.5, RING1-RYBP-CKIIA1-A2 variant: involved in, NAS PMID:22325352
- Non-canonical polycomb repressive complex 1.5, RING2-YAF2-CKIIA2 variant: involved in, NAS PMID:22325352
- sRNA (ENSG00000276494.1): involved in, IEA
- Non-canonical polycomb repressive complex 1.3, RING2-RYBP-CKIIA1-A2 variant: involved in, NAS PMID:22325352
- Polycomb repressive complex 1, RING2-PCGF2-CBX4-PHC3 variant: involved in, NAS PMID:34680880
- Polycomb repressive complex 2.1, EZH1-RBBP7-PCL1-EPOP variant: involved in, NAS PMID:35800061
- HOX transcript antisense RNA variant G1.2: involved in, IEA
- HOX transcript antisense RNA, transcript variant 4 (HOTAIR): involved in, IEA
- Polycomb repressive complex 1, RING2-PCGF2-CBX6-PHC3 variant: involved in, NAS PMID:34680880
- Polycomb repressive complex 1, RING1-PCGF4-CBX8-PHC2 variant: involved in, NAS PMID:34680880
- Polycomb repressive complex 1, RING2-PCGF2-CBX7-PHC2 variant: involved in, NAS PMID:34680880
- CDKN2B antisense RNA 1, transcript variant 2 (CDKN2B-AS1): involved in, IEA
- CDKN2B antisense RNA 1, transcript variant 8 (CDKN2B-AS1): involved in, IEA
- HOX transcript antisense RNA, transcript variant 16 (HOTAIR): involved in, IEA
- Polycomb repressive complex 1, RING2-PCGF4-CBX7-PHC2 variant: involved in, NAS PMID:34680880
- Non-canonical polycomb repressive complex 1.3, RING2-YAF2-CKIIA1-A2 variant: involved in, NAS PMID:22325352
- Polycomb repressive complex 1, RING2-PCGF4-CBX8-PHC1 variant: involved in, NAS PMID:34680880
- Polycomb repressive complex 1, RING1-PCGF4-CBX2-PHC1 variant: involved in, NAS PMID:34680880
- Polycomb repressive complex 1, RING2-PCGF2-CBX7-PHC3 variant: involved in, NAS PMID:34680880
- Polycomb repressive complex 1, RING1-PCGF2-CBX6-PHC3 variant: involved in, NAS PMID:34680880
- Polycomb repressive complex 2.1, EZH1-RBBP4-PCL2-EPOP variant: involved in, NAS PMID:35800061
- Polycomb repressive complex 1, RING1-PCGF2-CBX8-PHC1 variant: involved in, NAS PMID:34680880
- Non-canonical polycomb repressive complex 1.3, RING1-YAF2-CKIIA1-A2 variant: involved in, NAS PMID:22325352
- Polycomb repressive complex 2.1, EZH2-RBBP7-PCL3-EPOP variant: involved in, NAS PMID:35800061
- HSALNT0361048: involved in, IEA
- HSALNT0361058: involved in, IEA
- Polycomb repressive complex 1, RING1-PCGF4-CBX7-PHC2 variant: involved in, NAS PMID:34680880
- Non-canonical polycomb repressive complex 1.3, RING1-RYBP-CKIIA1-A2 variant: involved in, NAS PMID:22325352
- Polycomb repressive complex 1, RING2-PCGF2-CBX6-PHC1 variant: involved in, NAS PMID:34680880
- HOX transcript antisense RNA variant G1.34: involved in, IEA
- Polycomb repressive complex 1, RING1-PCGF2-CBX7-PHC3 variant: involved in, NAS PMID:34680880
- HOX transcript antisense RNA, transcript variant 5 (HOTAIR): involved in, IEA
- Polycomb repressive complex 1, RING2-PCGF2-CBX2-PHC1 variant: involved in, NAS PMID:34680880
- Polycomb repressive complex 1, RING1-PCGF2-CBX7-PHC2 variant: involved in, NAS PMID:34680880
- Non-canonical polycomb repressive complex 1.5, RING1-RYBP-CKIIA1 variant: involved in, NAS PMID:22325352
- Polycomb repressive complex 1, RING2-PCGF2-CBX4-PHC2 variant: involved in, NAS PMID:34680880
- HOX transcript antisense RNA: involved in, IEA
- Non-canonical polycomb repressive complex 1.3, RING2-YAF2-CKIIA1 variant: involved in, NAS PMID:22325352
- HOX transcript antisense RNA variant G1.16: involved in, IEA
- Non-canonical polycomb repressive complex 1.6, RING2-YAF2 variant: involved in, NAS PMID:22325352
- Polycomb repressive complex 1, RING1-PCGF4-CBX4-PHC2 variant: involved in, NAS PMID:34680880
- Non-canonical polycomb repressive complex 1.5, RING2-YAF2-CKIIA1 variant: involved in, NAS PMID:22325352
- Non-canonical polycomb repressive complex 1.5, RING2-YAF2-CKIIA1-A2 variant: involved in, NAS PMID:22325352
- Non-canonical polycomb repressive complex 1.1, RING2-PCGF1-RYBP variant: involved in, NAS PMID:22325352
- Non-canonical polycomb repressive complex 1.5, RING2-RYBP-CKIIA2 variant: involved in, NAS PMID:22325352
- Polycomb repressive complex 2.1,EZH2-RBBP4-PCL3-PALI1 variant: involved in, NAS PMID:35800061
- Polycomb repressive complex 1, RING2-PCGF4-CBX4-PHC1 variant: involved in, NAS PMID:34680880
- Polycomb repressive complex 1, RING2-PCGF2-CBX6-PHC2 variant: involved in, NAS PMID:34680880
- Polycomb repressive complex 1, RING2-PCGF4-CBX2-PHC3 variant: involved in, NAS PMID:34680880
- Polycomb repressive complex 2.1, EZH2-RBBP7-PCL1-PALI1 variant: involved in, NAS PMID:35800061
- Non-canonical polycomb repressive complex 1.2, RNF2-YAF2 variant: involved in, NAS PMID:22325352
- Non-canonical polycomb repressive complex 1.6, RING1-YAF2 variant: involved in, NAS PMID:22325352
- Non-canonical polycomb repressive complex 1.6, RING1-RYBP variant: involved in, NAS PMID:22325352
- Polycomb repressive complex 1, RING1-PCGF4-CBX7-PHC1 variant: involved in, NAS PMID:34680880
- Polycomb repressive complex 1, RING2-PCGF4-CBX8-PHC2 variant: involved in, NAS PMID:34680880
- Non-canonical polycomb repressive complex 1.5, RING2-RYBP-CKIIA1 variant: involved in, NAS PMID:22325352
- Polycomb repressive complex 1, RING2-PCGF2-CBX8-PHC2 variant: involved in, NAS PMID:34680880
- HOX transcript antisense RNA variant G1.33: involved in, IEA
- Non-canonical polycomb repressive complex 1.1, RING1-PCGF1-RYBP variant: involved in, NAS PMID:22325352
- Long non-coding sense-intronic RNA Kcnq1ot1: involved in, IEA
- Polycomb repressive complex 2.1, EZH1-RBBP7-PCL1-PALI1 variant: involved in, NAS PMID:35800061
- Non-canonical polycomb repressive complex 1.3, RING2-RYBP-CKIIA2 variant: involved in, NAS PMID:22325352
- Polycomb repressive complex 1, RING2-PCGF2-CBX2-PHC2 variant: involved in, NAS PMID:34680880
- HSALNT0368392: involved in, IEA
- KCNQ1 opposite strand/antisense transcript 1 (KCNQ1OT1): involved in, IEA
- Polycomb repressive complex 2.1, EZH1-RBBP4-PCL3-EPOP variant: involved in, NAS PMID:35800061
- Polycomb repressive complex 1, RING2-PCGF2-CBX8-PHC1 variant: involved in, NAS PMID:34680880
- Non-canonical polycomb repressive complex 1.3, RING1-YAF2-CKIIA1 variant: involved in, NAS PMID:22325352
- HOX transcript antisense RNA variant G1.5: involved in, IEA
- Polycomb repressive complex 2.1, EZH1-RBBP4-PCL3-PALI1 variant: involved in, NAS PMID:35800061
- Polycomb repressive complex 2.1, EZH2-RBBP4-PCL1-EPOP variant: involved in, NAS PMID:35800061
- Non-canonical polycomb repressive complex 1.3, RING2-YAF2-CKIIA2 variant: involved in, NAS PMID:22325352
- Non-canonical polycomb repressive complex 1.5, RING1-RYBP-CKIIA2 variant: involved in, NAS PMID:22325352
- CDKN2B antisense RNA 1, transcript variant 4 (CDKN2B-AS1): involved in, IEA
- Non-canonical polycomb repressive complex 1.5, RING1-YAF2-CKIIA1-A2 variant: involved in, NAS PMID:22325352
- Polycomb repressive complex 2.1, EZH1-RBBP4-PCL2-PALI1 variant: involved in, NAS PMID:35800061
- Non-canonical polycomb repressive complex 1.2, RNF2-RYBP variant: involved in, NAS PMID:22325352
- HSALNT0368395: involved in, IEA
- Non-canonical polycomb repressive complex 1.2, RING1-RYBP variant: involved in, NAS PMID:22325352
- Polycomb repressive complex 2.1, EZH1-RBBP7-PCL3-PALI1 variant: involved in, NAS PMID:35800061
- Polycomb repressive complex 2.2, EZH1-RBBP7 variant: involved in, NAS PMID:33514705
- Polycomb repressive complex 2.1, EZH1-RBBP7-PCL3-EPOP variant: involved in, NAS PMID:35800061
- Polycomb repressive complex 2.1, EZH1-RBBP4-PCL1-PALI1 variant: involved in, NAS PMID:35800061
- Polycomb repressive complex 1, RING1-PCGF4-CBX4-PHC1 variant: involved in, NAS PMID:34680880
- Polycomb repressive complex 1, RING1-PCGF4-CBX6-PHC2 variant: involved in, NAS PMID:34680880
- HOX transcript antisense RNA variant G1.15: involved in, IEA
- HSALNT0361047: involved in, IEA
- sRNA (ENSG00000276015.1): involved in, IEA

Further genes annotated to more specific terms (78):
- HAT1 (histone acetyltransferase 1)
- PARTICL (promoter of MAT2A antisense radiation-induced circulating long non-coding RNA)
- ARB2BP (ARB2 family member B, pseudogene)
- DNMT1 (DNA methyltransferase 1)
- ATF7IP (activating transcription factor 7 interacting protein)
- TASOR (transcription activation suppressor)
- SPOCD1 (SPOC domain containing 1)
- TEX15 (testis expressed 15, meiosis and synapsis associated)
- ARB2A (ARB2 cotranscriptional regulator A)
- KDM5A (lysine demethylase 5A)
- MOV10L1 (Mov10 like RNA helicase 1)
- RESF1 (retroelement silencing factor 1)
- PPM1D (protein phosphatase, Mg2+/Mn2+ dependent 1D)
- NRDE2 (NRDE-2, necessary for RNA interference, domain containing)
- H1-2 (H1.2 linker histone, cluster member)
- TDRD9 (tudor domain containing 9)
- TDRD5 (tudor domain containing 5)
- SMYD5 (SMYD family member 5)
- XIST (X inactive specific transcript)
- MAEL (maelstrom spermatogenic transposon silencer)
- TDRD1 (tudor domain containing 1)
- ATRX (ATRX chromatin remodeler)
- BEND3 (BEN domain containing 3)
- DDX4 (DEAD-box helicase 4)
- PPHLN1 (periphilin 1)
- CDYL (chromodomain Y like)
- TDRD3 (tudor domain containing 3)
- DNMT3L (DNA methyltransferase 3 like)
- MBD3L5 (methyl-CpG binding domain protein 3 like 5)
- EHMT2 (euchromatic histone lysine methyltransferase 2)
- TNRC18 (trinucleotide repeat containing 18)
- HNRNPK (heterogeneous nuclear ribonucleoprotein K)
- TDRD12 (tudor domain containing 12)
- ZNF512B (zinc finger protein 512B)
- C19orf84 (chromosome 19 open reading frame 84)
- RRP8 (ribosomal RNA processing 8)
- MORC2 (MORC family CW-type zinc finger 2)
- LBR (lamin B receptor)
- RBM15B (RNA binding motif protein 15B)
- MPHOSPH8 (M-phase phosphoprotein 8)
- PIWIL2 (piwi like RNA-mediated gene silencing 2)
- MBD3L2B (methyl-CpG binding domain protein 3 like 2B)
- UBR5 (ubiquitin protein ligase E3 component n-recognin 5)
- MBD3L3 (methyl-CpG binding domain protein 3 like 3)
- SMCHD1 (structural maintenance of chromosomes flexible hinge domain containing 1)
- LRIF1 (ligand dependent nuclear receptor interacting factor 1)
- DNMT3A (DNA methyltransferase 3 alpha)
- EHMT1 (euchromatic histone lysine methyltransferase 1)
- PIWIL1 (piwi like RNA-mediated gene silencing 1)
- DAXX (death domain associated protein)
- HNRNPU (heterogeneous nuclear ribonucleoprotein U)
- MBD3 (methyl-CpG binding domain protein 3)
- YTHDC1 (YTH N6-methyladenosine RNA binding protein C1)
- RBM15 (RNA binding motif protein 15)
- MBD1 (methyl-CpG binding domain protein 1)
- MBD2 (methyl-CpG binding domain protein 2)
- SIRT6 (sirtuin 6)
- ZNF512 (zinc finger protein 512)
- ZNF304 (zinc finger protein 304)
- RIF1 (replication timing regulatory factor 1)
- RLIM (ring finger protein, LIM domain interacting)
- HDAC3 (histone deacetylase 3)
- PIWIL4 (piwi like RNA-mediated gene silencing 4)
- MBD3L2 (methyl-CpG binding domain protein 3 like 2)
- FKBP6 (FKBP prolyl isomerase family member 6 (inactive))
- TRIM28 (tripartite motif containing 28)
- MBD3L1 (methyl-CpG binding domain protein 3 like 1)
- TRIP12 (thyroid hormone receptor interactor 12)
- CENPV (centromere protein V)
- SPEN (spen family transcriptional repressor)
- HELLS (helicase, lymphoid specific)
- METTL3 (methyltransferase 3, N6-adenosine-methyltransferase complex catalytic subunit)
- KAT8 (lysine acetyltransferase 8)
- MBD3L4 (methyl-CpG binding domain protein 3 like 4)
- PTENP1-AS (PTENP1 antisense RNA)
- SETDB1 (SET domain bifurcated histone lysine methyltransferase 1)
- ZNFX1 (zinc finger NFX1-type containing 1)
- SPIN1 (spindlin 1)
